# ALYREF

Organism: Homo sapiens
Source: miEAA, NPInter mature

microRNAs (3):
hsa-miR-505-3p hsa-miR-149-3p hsa-miR-615-3p
